# maintenance of cell polarity

Organism: Homo sapiens
Source: Harmonizome dataset GO Biological Process Annotations 2015
Set type: biological process

The maintenance of established anisotropic intracellular organization or cell growth patterns. (Gene Ontology, GO_0030011)

Genes (12):
- LIN7B (lin-7 cell polarity scaffold B)
- LIN7A (lin-7 cell polarity scaffold A)
- CRB2 (crumbs cell polarity complex component 2)
- LLGL1 (LLGL scribble cell polarity complex component 1)
- ATN1 (atrophin 1)
- CARMIL2 (capping protein regulator and myosin 1 linker 2)
- SLC9A1 (solute carrier family 9 member A1)
- DST (dystonin)
- NCKAP1L (NCK associated protein 1 like)
- ANK1 (ankyrin 1)
- LIN7C (lin-7 cell polarity scaffold C)
- PDZD11 (PDZ domain containing 11)

Link: http://amigo.geneontology.org/amigo/term/GO:0030011
